GO term: ligase activity, forming carbon-carbon bonds
Species: Macaca mulatta
Database: Gene Ontology annotations
Description: Catalysis of the joining of two molecules via a carbon-carbon bond, with the concomitant hydrolysis of the diphosphate bond in ATP or a similar triphosphate.
Identifier: GO:0016885
Parent terms: is a ligase activity
Child terms with annotated genes: pyruvate carboxylase activity (1); CoA carboxylase activity (6)
Aspect: molecular function
Evidence codes: IEA electronic annotation

Genes annotated directly (2):
- PCCA (propionyl-CoA carboxylase subunit alpha): enables, IEA
- ACACB (acetyl-CoA carboxylase beta): enables, IEA

Further genes annotated to more specific terms (5):
ACACA, MCCC1, MCCC2, PC, PCCB
